Organism: Homo sapiens
Source: miEAA, GO Annotations indirect mature

microRNAs (3):
hsa-miR-218-5p, hsa-miR-26b-5p, hsa-miR-708-5p

microRNA set: CNTFR-CLCF1 complex (GO:0097059)
